microRNA set: protein localization to Golgi membrane (GO:1903292)
Species: Homo sapiens
Database: miEAA, GO Annotations indirect mature

microRNAs (233):
hsa-miR-518c-5p, hsa-miR-6824-3p, hsa-miR-544a, hsa-miR-3914, hsa-miR-607, hsa-miR-8063, hsa-miR-548aa, hsa-miR-3689b-3p, hsa-miR-4655-5p, hsa-miR-892c-5p, hsa-miR-6847-5p, hsa-miR-4768-3p, hsa-miR-3180-5p, hsa-miR-122b-5p, hsa-miR-548ay-3p, hsa-miR-324-5p, hsa-miR-6768-3p, hsa-miR-6760-5p, hsa-miR-548as-3p, hsa-miR-548f-5p, hsa-miR-6884-3p, hsa-miR-3612, hsa-miR-5680, hsa-miR-3140-5p, hsa-miR-181b-3p,
hsa-miR-3685, hsa-miR-6785-5p, hsa-miR-4330, hsa-miR-3116, hsa-miR-7853-5p, hsa-miR-30c-2-3p, hsa-miR-3974, hsa-miR-1203, hsa-miR-6130, hsa-miR-1910-3p, hsa-miR-4275, hsa-miR-4464, hsa-miR-6883-5p, hsa-miR-6761-3p, hsa-miR-6511a-5p, hsa-miR-4534, hsa-miR-1294, hsa-miR-548ap-3p, hsa-miR-340-3p, hsa-miR-6797-5p, hsa-miR-3690, hsa-miR-383-3p, hsa-miR-6738-3p, hsa-miR-4457, hsa-miR-6828-3p,
hsa-miR-610, hsa-miR-7106-5p, hsa-miR-155-3p, hsa-miR-3649, hsa-miR-6516-5p, hsa-miR-144-3p, hsa-miR-5087, hsa-miR-4254, hsa-miR-6071, hsa-miR-1273h-5p, hsa-miR-4425, hsa-miR-6805-5p, hsa-miR-27a-3p, hsa-miR-488-3p, hsa-miR-548aj-5p, hsa-miR-299-5p, hsa-miR-122-5p, hsa-miR-128-3p, hsa-miR-6086, hsa-miR-548x-5p, hsa-miR-513b-5p, hsa-miR-149-3p, hsa-miR-205-3p, hsa-miR-376a-2-5p, hsa-miR-195-3p,
hsa-miR-3122, hsa-miR-17-3p, hsa-miR-4748, hsa-miR-6793-3p, hsa-miR-2467-5p, hsa-miR-548ad-3p, hsa-miR-3191-5p, hsa-miR-548at-3p, hsa-miR-155-5p, hsa-miR-5690, hsa-miR-1249-5p, hsa-miR-1179, hsa-miR-6133, hsa-miR-21-5p, hsa-miR-449c-5p, hsa-miR-330-5p, hsa-miR-4640-3p, hsa-miR-92a-1-5p, hsa-miR-6764-3p, hsa-miR-1184, hsa-miR-3688-3p, hsa-miR-4793-3p, hsa-miR-30c-1-3p, hsa-miR-4695-5p, hsa-miR-3681-3p,
hsa-miR-6502-5p, hsa-miR-6127, hsa-miR-26b-5p, hsa-miR-29b-1-5p, hsa-miR-3658, hsa-miR-3975, hsa-miR-3689a-3p, hsa-miR-216a-3p, hsa-miR-3163, hsa-miR-6840-3p, hsa-miR-3714, hsa-miR-27b-3p, hsa-miR-1205, hsa-miR-6731-5p, hsa-miR-335-5p, hsa-miR-8485, hsa-miR-548ah-5p, hsa-miR-6512-3p, hsa-miR-4699-5p, hsa-miR-375-3p, hsa-miR-377-5p, hsa-miR-4537, hsa-miR-450a-1-3p, hsa-miR-548g-5p, hsa-miR-3158-5p,
hsa-miR-4684-5p, hsa-miR-3609, hsa-miR-3913-5p, hsa-miR-548t-3p, hsa-miR-5581-5p, hsa-miR-105-5p, hsa-miR-3065-5p, hsa-miR-1277-5p, hsa-miR-520d-5p, hsa-miR-3134, hsa-miR-4257, hsa-miR-6861-3p, hsa-miR-200a-3p, hsa-miR-6499-3p, hsa-miR-548aw, hsa-miR-340-5p, hsa-miR-6513-5p, hsa-miR-6771-3p, hsa-miR-202-3p, hsa-miR-5588-3p, hsa-miR-520h, hsa-miR-326, hsa-miR-3920, hsa-miR-7703, hsa-miR-5589-3p,
hsa-miR-650, hsa-miR-6780a-5p, hsa-miR-363-5p, hsa-miR-3935, hsa-miR-4536-5p, hsa-miR-5739, hsa-miR-4728-5p, hsa-miR-3152-3p, hsa-miR-2467-3p, hsa-miR-665, hsa-miR-1252-5p, hsa-miR-7977, hsa-miR-6515-5p, hsa-miR-181a-2-3p, hsa-miR-138-5p, hsa-miR-6821-3p, hsa-miR-6798-3p, hsa-miR-3144-5p, hsa-miR-4252, hsa-miR-6788-5p, hsa-miR-34b-5p, hsa-miR-6884-5p, hsa-miR-455-3p, hsa-miR-508-5p, hsa-miR-6827-3p,
hsa-miR-8075, hsa-miR-4517, hsa-miR-125b-2-3p, hsa-miR-590-3p, hsa-miR-485-5p, hsa-miR-141-3p, hsa-miR-4704-3p, hsa-miR-548an, hsa-miR-3689c, hsa-miR-4510, hsa-miR-181b-2-3p, hsa-miR-6799-5p, hsa-miR-520g-3p, hsa-miR-6779-5p, hsa-miR-512-3p, hsa-miR-30b-3p, hsa-miR-6089, hsa-miR-4420, hsa-miR-6720-5p, hsa-miR-6129, hsa-miR-124-3p, hsa-miR-4484, hsa-miR-190a-3p, hsa-miR-4668-5p, hsa-miR-6745,
hsa-miR-7151-5p, hsa-miR-766-3p, hsa-miR-624-3p, hsa-miR-8082, hsa-miR-4764-3p, hsa-miR-4316, hsa-miR-6131, hsa-miR-382-5p, hsa-miR-1255b-2-3p, hsa-miR-1292-3p, hsa-miR-186-5p, hsa-miR-648, hsa-miR-548c-3p, hsa-miR-504-3p, hsa-miR-5010-3p, hsa-miR-513a-5p, hsa-miR-1827, hsa-miR-4728-3p, hsa-miR-6074, hsa-miR-873-3p, hsa-miR-3188, hsa-miR-142-3p, hsa-miR-4258, hsa-miR-2682-5p, hsa-miR-133a-5p,
hsa-miR-2053, hsa-miR-887-5p, hsa-miR-1301-5p, hsa-miR-5571-5p, hsa-miR-3165, hsa-miR-8085, hsa-miR-6849-3p, hsa-miR-524-5p
